aurin
Homo sapiens, Harmonizome dataset CTD Gene-Chemical Interactions

A diarylmethane that has formula C19H14O3. (Chemical Entities of Biological Interest Ontology, CHEBI_34544)

Link: http://ctdbase.org/detail.go?type=chem&acc=C017037
Set type: chemical
Association: gene-chemical associations by manual literature curation
Measurement: association by literature curation

Genes (11):
- AHR (aryl hydrocarbon receptor)
- AR (androgen receptor)
- DDIT3 (DNA damage inducible transcript 3)
- EIF2AK3 (eukaryotic translation initiation factor 2 alpha kinase 3)
- EIF2S1 (eukaryotic translation initiation factor 2 subunit alpha)
- HMOX1 (heme oxygenase 1)
- HSF1 (heat shock transcription factor 1)
- HSPA1A (heat shock protein family A (Hsp70) member 1A)
- NR3C1 (nuclear receptor subfamily 3 group C member 1)
- PMAIP1 (phorbol-12-myristate-13-acetate-induced protein 1)
- SHBG (sex hormone binding globulin)
